MP_INCREASED_LOCOMOTOR_ACTIVITY
Mus musculus, MSigDB 2026.2.Mm, Mammalian Phenotype Ontology

general increase in locomotor activity; increased movement from one place to another

Exact source: MP:0031391

Members (187):
2310039L15Rik, Abca2, Abcg1, Abhd6, Adcyap1, Adcyap1r1, Adgrl3, Adipor2, Agpat1, Agt, Akt3, Anks1b, Apaf1, App, Arhgef10, Arid3c, Arv1, Arx, Atp1a3, Atp6v1b2, Atrn, B3galt2, Bace1, Braf, Brinp1,
Btbd9, Camk2a, Capza2, Caskin1, Cbl, Ccdc141, Ccdc92, Cers6, Chd7, Chrm1, Chrm4, Chrna2, Chrnb2, Clcn3, Clstn2, Cnr1, Cntnap2, Crebbp, Csmd1, Cttnbp2, Dcaf11, Ddr1, Dgkb, Disc1, Dlgap4,
Drd3, Dtnbp1, Elfn1, Elp6, En1, Fez1, Fgf14, Fmr1, Fosb, Fxr2, Gabbr1, Gabbr2, Gabra3, Gabra5, Gabrb3, Gabrg2, Gnal, Gnas, Gng8, Gprasp2, Gria1, Gria2, Gria4, Grin1, Grin2b,
Grin2d, Grk6, Grm2, Grpr, Gstm1, Hdac4, Hgsnat, Hivep2, Htr1a, Htt, Il33, Il6, Iqsec2, Itprid2, Kalrn, Kcnd3, Kctd13, Klhl17, Kmt2d, Kptn, L2hgdh, Lcorl, Ldlr, Lmtk3, Lrrc4b,
Lrrc7, Lrrk2, Lsamp, Maob, Mapk3, Mc2r, Mchr1, Miat, Mov10, Mplkip, Mpzl3, Mto1, Myt1l, Nexmif, Nlgn3, Npc1, Nr4a2, Nsmf, Or10p1, Or51e1, Oxtr, Pcdh9, Pde11a, Per1, Phf8,
Pitx3, Pkd2l2, Pnpla6, Ppfia3, Ppm1f, Prkar2b, Prrt2, Rbfox3, Rogdi, Ryr3, Scn1a, Scn2a, Sctr, Sh3kbp1, Shank2, Shank3, Sik2, Slc12a6, Slc13a5, Slc17a8, Slc25a12, Slc2a1, Slc6a1, Slc6a3, Slc9a6,
Snap25, Snap91, Sorcs2, Src, Ston2, Stx1a, Syngap1, Tacr1, Tafa1, Tafa3, Tafa5, Tbr1, Tcf4, Thoc2, Thrb, Tmem35a, Tmod2, Tmub1, Tnc, Tnik, Tom1l2, Tor1a, Ttll7, Tuba1a, Tubg1,
Ube3a, Unc5c, Unc79, Vrk3, Wdr3, Wdr45, Wfs1, Ywhaz, Zdhhc7, Zfp521, Zscan10, Zswim6
